H3C1 (Homo sapiens): relations recorded in MSigDB transcription factor motif sets

H3C1 has its expression controlled by E2F1; E2F4; E4F1; MEF2A; RB1; TFDP1; TFDP2.